Organism: Homo sapiens
Source: Enrichr library Rummagene kinases
Set type: gene sets mined from supplementary tables of open-access papers
Resource: https://rummagene.com/

Genes (40):
- PARS2 (prolyl-tRNA synthetase 2, mitochondrial)
- ARMCX5-GPRASP2 (ARMCX5-GPRASP2 readthrough)
- FAM171A2 (family with sequence similarity 171 member A2)
- ABCG1 (ATP binding cassette subfamily G member 1)
- UBQLN4 (ubiquilin 4)
- CDC25C (cell division cycle 25C)
- BUB1B (BUB1 mitotic checkpoint serine/threonine kinase B)
- FBXO41 (F-box protein 41)
- KRTCAP2 (keratinocyte associated protein 2)
- FMNL3 (formin like 3)
- GPRASP2 (G protein-coupled receptor associated sorting protein 2)
- GRAMD2B (GRAM domain containing 2B)
- LSM11 (LSM11, U7 small nuclear RNA associated)
- H2BC5 (H2B clustered histone 5)
- ASRGL1 (asparaginase and isoaspartyl peptidase 1)
- HKDC1 (hexokinase domain containing 1)
- TAGLN2 (transgelin 2)
- PBXIP1 (PBX homeobox interacting protein 1)
- CDC42EP3 (CDC42 effector protein 3)
- IGF2BP1 (insulin like growth factor 2 mRNA binding protein 1)
- RECQL4 (RecQ like helicase 4)
- CCDC138 (coiled-coil domain containing 138)
- STEAP2 (STEAP2 metalloreductase)
- ELF3 (E74 like ETS transcription factor 3)
- MRNIP (MRN complex interacting protein)
- F11R (F11 receptor)
- EME1 (essential meiotic structure-specific endonuclease 1)
- GNAQ (G protein subunit alpha q)
- DCK (deoxycytidine kinase)
- CNST (consortin, connexin sorting protein)
- SSBP3 (single stranded DNA binding protein 3)
- DEDD2 (death effector domain containing 2)
- MXRA8 (matrix remodeling associated 8)
- RAVER1 (ribonucleoprotein, PTB binding 1)
- STC1 (stanniocalcin 1)
- ZDHHC12 (zDHHC palmitoyltransferase 12)
- JOSD2 (Josephin domain containing 2)
- CCNF (cyclin F)
- TEDC2 (tubulin epsilon and delta complex 2)
- DHRS3 (dehydrogenase/reductase 3)

Set: PMC10251551-12885 2023 11010 MOESM4 ESM.pdf-45-ENSG00000154310 TNIK
Study: PMC10251551
